Gene set: germ cell compartment multinucleate WBPhenotype:0001972
Species: Caenorhabditis elegans
Database: WormEnrichr library RNAi Phenotypes WormBase 2018
Set type: genes associated with a phenotype

Genes (183):
abcf-1, acs-1, act-1, act-2, act-3, act-4, act-5, air-1, ani-2, apc-1, arf-1, arp-11, bcas-2, bud-13, cap-1, ccm-3, cct-2, cct-7, cct-8, cdc-25.1, chc-1, cogc-4, copa-1, copb-1, copb-2,
copd-1, copg-1, copz-1, csn-6, cwf-19L2, cyb-3, cyk-4, cyk-7, dad-1, dhc-1, dhc-3, dlc-1, dut-1, dyn-1, E03H4.8, ect-2, eef-1G, eef-2, eftu-2, egg-3, egg-6, egl-45, eif-1, eif-3.D, eif-3.E,
emc-2, epi-1, erm-1, etc-1, evl-20, F21D5.7, F46A8.3, F46A8.4, F49F1.10, F49F1.11, F49F1.18, F55B11.2, fasn-1, gck-1, gld-1, glp-4, hcp-3, hel-1, hmgr-1, hmgs-1, hrpr-1, hsp-1, hsp-90, iff-1, ify-1,
ima-3, ints-4, itr-1, kars-1, kin-19, knl-2, lam-1, let-502, let-70, let-765, lin-45, lmn-1, mcm-6, mdt-15, mek-2, mpk-1, nhr-25, nkb-1, nmt-1, nmy-2, noah-2, noca-1, npp-10, npp-20, npp-7,
nud-1, oma-1, oops-1, osgn-1, ostd-1, paa-1, pab-1, pap-1, pas-4, pas-5, pbs-2, pbs-3, pcf-11, pigb-1, plrg-1, pod-1, prp-38, ptc-1, ptc-2, ptr-2, R186.3, R186.8, rab-11.1, rab-11.2, rab-5,
ran-2, rga-3, rhgf-3, rho-1, rnr-2, rog-1, rpc-25, rpl-11.1, rpl-11.2, rpl-23, rpl-24, rpl-6, rpl-7A, rpl-9, rplp-0, rpn-3, rpn-6.1, rpn-7, rps-13, rpsa-1, rpt-1, sar-1, sec-12, sec-16A.1, sec-23,
sec-24.1, sftb-1, smgl-1, snap-1, snr-1, snr-6, spin-2, spk-1, sqt-1, srpa-68, syf-1, syf-3, tag-335, tba-1, tba-2, tba-4, tbg-1, tbx-33, teg-4, tpxl-1, ubq-1, ule-1, unc-32, unc-45, utp-14,
vha-14, vha-17, wee-1.3, Y32G9B.1, Y51H7C.41, Y57E12AL.6, Y73B3A.18, ZC247.1
